Organism: Homo sapiens
Source: Harmonizome dataset Reactome Pathways 2024
Set type: pathway
Association: protein-pathway associations from curated pathways
Measurement: association by literature curation

Genes (55):
ARHGAP1 ARHGAP21 ARHGAP26 ARHGAP32 ARHGAP35 ARHGAP5 ARHGEF7 ARL13B CAV1 CDC42 CDC42BPA CDC42BPB CDC42EP1 CPNE8 DEPDC1B DIAPH3 DOCK8 FMNL3 FNBP1 FNBP1L GIT1 GIT2 GJA1 IQGAP3 JUP
LAMTOR1 MPP7 NIPSNAP2 OCRL OPHN1 PAK1 PAK2 PAK3 PAK4 PIK3R1 PIK3R2 PREX1 RAB7A RHOJ SCRIB SLC1A5 SLC4A7 SNAP23 STEAP3 STOM SYDE1 TFRC TMPO TRIO VAMP3
VANGL1 WAS WASL WIPF2 WWP2

Gene list: RHOJ GTPase cycle
Link: https://reactome.org/PathwayBrowser/#/R-HSA-9013409
